Gene set: Mucinous Neoplasm
Species: Homo sapiens
Database: Harmonizome dataset DisGeNET Gene-Disease Associations
Link: https://www.disgenet.org/browser/0/1/0/C1334811
Set type: disease
Association: gene-disease associations curated from genetic association studies
Measurement: genetic association by data aggregation from genome-wide association and other genetic association studies

Genes (9):
- BRAF (B-Raf proto-oncogene, serine/threonine kinase)
- CDX2 (caudal type homeobox 2)
- HIF1A (hypoxia inducible factor 1 subunit alpha)
- KRAS (KRas proto-oncogene, GTPase)
- MUC2 (mucin 2, oligomeric mucus/gel-forming)
- PTEN (phosphatase and tensin homolog)
- SATB2 (SATB homeobox 2)
- SMAD4 (SMAD family member 4)
- TP53 (tumor protein p53)
